GO term: GID complex
Species: Macaca mulatta
Database: Gene Ontology annotations
Description: A protein complex with ubiquitin ligase activity that, in Saccharomyces cerevisiae, is involved in proteasomal degradation of fructose-1,6-bisphosphatase (FBPase) and phosphoenolpyruvate carboxykinase during the transition from gluconeogenic to glycolytic growth conditions. It appears to play a broader role in cellular homeostasis and development in other species.
Identifier: GO:0034657
Synonyms: C-terminal to LisH complex; CTLH complex
Parent terms: is a ubiquitin ligase complex
Aspect: cellular component
Evidence codes: IBA biological aspect of ancestor

Genes annotated directly: part of, IBA (7):
- ARMC8 (armadillo repeat containing 8)
- MAEA (macrophage erythroblast attacher, E3 ubiquitin ligase)
- RANBP10 (RAN binding protein 10)
- RANBP9 (RAN binding protein 9)
- RMND5A (required for meiotic nuclear division 5 homolog A)
- RMND5B (required for meiotic nuclear division 5 homolog B)
- WDR26 (WD repeat domain 26)
